Organism: Gallus gallus
Source: miEAA, miRTarBase mature

microRNAs (1):
- gga-miR-221-3p

microRNA set: MDM2
